protein-disulfide reductase (glutathione) activity
Gallus gallus, Gene Ontology annotations

Catalysis of the reaction: 2 glutathione + protein-disulfide = glutathione disulfide+ protein-dithiol.

Identifier: GO:0019153
Synonyms: protein-disulphide reductase (glutathione) activity
Parent terms: is a protein-disulfide reductase activity; is a oxidoreductase activity, acting on a sulfur group of donors, disulfide as acceptor
Aspect: molecular function
Evidence codes: IBA biological aspect of ancestor; IEA electronic annotation

Genes annotated directly (3):
- TXNDC12 (thioredoxin domain containing 12): enables, IEA; IBA
- CLIC3 (chloride intracellular channel 3): enables, IEA
- DNAJC10 (DnaJ heat shock protein family (Hsp40) member C10): enables, IEA
